GO term: system development
Species: Macaca mulatta
Database: Gene Ontology annotations
Description: The process whose specific outcome is the progression of an organismal system over time, from its formation to the mature structure. A system is a regularly interacting or interdependent group of organs or tissues that work together to carry out a given biological process.
Identifier: GO:0048731
Parent terms: is a anatomical structure development; part of multicellular organism development
Child terms with annotated genes: skeletal system development (199); urogenital system development (10); vasculature development (239); immune system development (69); nervous system development (1166); central nervous system development (418); peripheral nervous system development (32); ventricular system development (8); limbic system development (28); preganglionic parasympathetic fiber development (7); endocrine system development (41); exocrine system development (9); autonomic nervous system development (26); enteric nervous system development (10); sympathetic nervous system development (12); parasympathetic nervous system development (8); sensory system development (161); digestive system development (50); pharyngeal system development (21); respiratory system development (48); hepaticobiliary system development (28); reproductive system development (95); renal system development (146); circulatory system development (428)
Aspect: biological process
Further genes annotated only to more specific terms: 1786
Evidence codes: IBA biological aspect of ancestor; IEA electronic annotation

Genes annotated directly (3):
- A0A5F8AFQ5: involved in, IBA
- DPPA2 (developmental pluripotency associated 2): involved in, IBA
- DPPA4 (developmental pluripotency associated 4): involved in, IBA

Genes annotated directly: involved in, IEA (76):
- ACTL6A (actin like 6A)
- ACTL6B (actin like 6B)
- AGRN (agrin)
- APAF1 (apoptotic peptidase activating factor 1)
- ATOH1 (atonal bHLH transcription factor 1)
- ATOH7 (atonal bHLH transcription factor 7)
- ATP7A (ATPase copper transporting alpha)
- BMP5 (bone morphogenetic protein 5)
- BMP7 (bone morphogenetic protein 7)
- BMPER (BMP binding endothelial regulator)
- CACNA1C (calcium voltage-gated channel subunit alpha1 C)
- CD44 (CD44 molecule)
- CER1 (cerberus 1, DAN family BMP antagonist)
- CHRD (chordin)
- CTNS (cystinosin, lysosomal cystine transporter)
- DLL4 (delta like canonical Notch ligand 4)
- EGR3 (early growth response 3)
- EPHB1 (EPH receptor B1)
- EPHB2 (EPH receptor B2)
- FBXW7 (F-box and WD repeat domain containing 7)
- FOXE1 (forkhead box E1)
- FOXE3 (forkhead box E3)
- FOXF1 (forkhead box F1)
- FOXF2 (forkhead box F2)
- FOXP1 (forkhead box P1)
- FOXP2 (forkhead box P2)
- FZD5 (frizzled class receptor 5)
- GATA1 (GATA binding protein 1)
- GATA2 (GATA binding protein 2)
- GATA3 (GATA binding protein 3)
- GATA4 (GATA binding protein 4)
- GATA6 (GATA binding protein 6)
- HES5 (hes family bHLH transcription factor 5)
- HNF1B (HNF1 homeobox B)
- IFT54 (intraflagellar transport 54)
- IGSF10 (immunoglobulin superfamily member 10)
- IGSF3 (immunoglobulin superfamily member 3)
- IHH (Indian hedgehog signaling molecule)
- INHA (inhibin subunit alpha)
- INHBA (inhibin subunit beta A)
- INSR (insulin receptor)
- ITGA3 (integrin subunit alpha 3)
- JAG1 (jagged canonical Notch ligand 1)
- JAM3 (junctional adhesion molecule 3)
- JARID2 (jumonji and AT-rich interaction domain containing 2)
- KIF26A (kinesin family member 26A)
- KIF26B (kinesin family member 26B)
- LEPR (leptin receptor)
- LHX1 (LIM homeobox 1)
- MIA3 (MIA SH3 domain ER export factor 3)
- NAGLU (N-acetyl-alpha-glucosaminidase)
- NOTCH2 (notch receptor 2)
- NTRK3 (neurotrophic receptor tyrosine kinase 3)
- NUP133 (nucleoporin 133)
- PAX2 (paired box 2)
- PAX4 (paired box 4)
- PITX2 (paired like homeodomain 2)
- PLXND1 (plexin D1)
- PSPN (persephin)
- RAB23 (RAB23, member RAS oncogene family)
- RASA1 (RAS p21 protein activator 1)
- SALL2 (spalt like transcription factor 2)
- SALL3 (spalt like transcription factor 3)
- SEMA4D (semaphorin 4D)
- SIM1 (SIM bHLH transcription factor 1)
- SIM2 (SIM bHLH transcription factor 2)
- TEK (TEK receptor tyrosine kinase)
- UBE3A (ubiquitin protein ligase E3A)
- VCAN (versican)
- WNT2 (Wnt family member 2)
- WNT2B (Wnt family member 2B)
- WNT3 (Wnt family member 3)
- WNT7A (Wnt family member 7A)
- WNT7B (Wnt family member 7B)
- WNT8A (Wnt family member 8A)
- WNT9A (Wnt family member 9A)
